regulation of dopamine receptor signaling pathway
Drosophila melanogaster, Gene Ontology annotations

Any process that modulates the frequency, rate or extent of a dopamine receptor signaling pathway activity. A dopamine receptor signaling pathway is the series of molecular signals generated as a consequence of a dopamine receptor binding to one of its physiological ligands.

Identifier: GO:0060159
Synonyms: regulation of dopamine receptor signalling pathway
Parent terms: is a regulation of G protein-coupled receptor signaling pathway
Regulates: regulates G protein-coupled dopamine receptor signaling pathway
Aspect: biological process
Evidence codes: IMP mutant phenotype

Genes annotated directly (1):
- Ets96B (Ets96B): involved in, IMP PMID:27280443
